Organism: Homo sapiens
Source: Harmonizome dataset Achilles Cell Line Gene Essentiality Profiles
Set type: cell line
Association: gene-cell line associations by sensitivity of cell line to gene knockdown
Measurement: relative cell proliferation

Increased fitness (190):
FLNB, GPX1, LBX1, SOX18, CKLF-CMTM1, CTDSP1, FBXW7, LPAR4, ITGA4, CELA2B, SFSWAP, DDX50, COQ3, MLC1, IL1R1, SLITRK5, AQR, BNC2, ITGB4, CCNK, LHX5, IDE, GRM8, TAF1A, CDH20,
PRSS12, DNAJB11, RNASEH2A, PITX3, TUBG1, NLGN1, DNAJC12, GALNS, IL9R, ELAC2, CPLANE2, OCM, ZMAT2, PDE1A, CLCA1, ZFR, SOX6, ALG5, HMGCS2, TUSC1, IL3RA, SLC12A8, GRK7, RAB22A, TTLL4,
RBM39, FGF22, ADHFE1, ADAMTS9, CYP2C9, HSD17B12, L3MBTL2, KLK1, HSPA1B, ZNF322, TRIM41, KLRB1, RMC1, FOSB, ZEB2, GTPBP3, FLCN, TAS1R1, ZBTB40, PITRM1, ZNF174, PIK3CD, ZNF146, STS, ZRANB2,
SRD5A1, TSHZ3, ZNF805, CLSTN2, DNAJB4, USP37, CCR7, HDAC1, PPP4R1L, FGFR1, SGCB, SMARCA5, TRPM6, CX3CL1, HOXA10, ICMT, SLX9, ADIPOR1, PDHB, ZNF426, PSKH1, GPR65, NDUFA10, POC1B-GALNT4, IDH3G,
CAPN9, HLA-DMB, ADGRD2, TNKS, ZFP28, FGD5, PTGER1, PRPF6, HASPIN, PIM1, PRDX1, PRPF18, KDM2A, MICU1, E2F3, F9, ZNF496, SYT1, POLG2, APOBEC3H, RPS3, CRLF3, RPS17, TULP4, MERTK,
FBXO34, GALNT4, CRY1, H3C1, ZNF485, PLPPR3, PRKN, WNT1, RUFY1, HOXC5, OR7G2, CASP8AP2, STK17B, SPEN, PDGFRA, RBM26, MYF6, POLR1C, NEUROG2, UGDH, PLCD3, KRT85, PRKCZ, MAD2L1, IGF2R,
CAP2, SF3B2, CYP2B6, ANXA8L1, GTF2F1, SORBS1, TESMIN, STRN4, VPS37A, LEO1, BCR, APOM, CCNL1, ANKFY1, RAB7A, AK8, TSC22D4, OLIG3, SLC12A3, MAPKBP1, EIF4G1, RHOQ, DPP7, GPX5, MRPS21,
PI4KAP1, ACADL, CCT5, RPP25, GMDS, GALNTL5, AKR1E2, TCF7, TRIM24, RASAL1, PLD2, ZMIZ1, ARNT, NES, SIN3A

Decreased fitness (146):
SLC39A10, ATP6V1G2, AMY2B, AMY2A, SLA2, NDST3, PPP2R2D, BRSK1, GRIN2A, GGH, STIL, ZNF621, GDF2, STAT5A, TLE1, SCD, THRB, CELF2, NUMBL, NAALAD2, MYO3A, B3GAT2, HK2, TNFRSF13C, BRSK2,
PRSS35, NUCB1, HRAS, PRSS33, IDH2, AOC2, SPINK2, HDAC7, LSM1, FCRL5, ZNF281, EPHA7, ALDH2, REG3A, LALBA, MTFMT, SLAMF1, ATN1, NR1H3, NDUFB3, MARCO, ATP2B1, SLC4A9, CRYAA, SLC25A12,
SLC22A13, KIF16B, LTBP4, NUCKS1, MCM3, CCNJ, ADORA3, VILL, SCN2A, DDB2, HNMT, PZP, PLA2G7, TAS2R42, ELP3, ARG1, NAA38, MC3R, ACYP1, MUCL3, EYS, TAS2R14, NT5C2, NSD2, PDE6B,
PCDHA4, UBQLNL, TMOD4, SLCO2A1, GZMH, DNTT, FXYD2, GPR35, PCDHA2, RNF34, ISCU, SPATA8, SLC1A7, SEM1, SLC16A7, HRG, KCTD3, CIB3, PIGR, INHBB, ADGRG5, SERPINA6, GSS, SLC36A1, ZCCHC3,
AKR1D1, PPP1R8, KRT6B, DNAJA3, CSF3, COL7A1, AHCY, HSD3BP4, S100A7A, PLD6, RTEL1-TNFRSF6B, FH, PFN4, KLK12, PRCP, EPS8, SECISBP2L, SLC18B1, UBE2D3, TAS2R20, SLC25A20, DOP1A, CNTF, HIPK4, RAP1B,
MS4A6A, TRHR, INHBA, FCGR1A, NCOA3, RBBP7, ZNF77, PCDHGB1, PAPSS2, GBA2, RAD52, PTENP1, URI1, MTHFD1L, SRP9, MYCN, GGPS1, KCNN1, GAPDH, DELEC1, ITGAV

Set: SLR20
cell line derived from kidney (Cancer Cell Line Encyclopedia)
